Gene list: Enterovirus H Picornain 3C
Species: Homo sapiens
Database: Enrichr library Virus-Host PPI P-HIPSTer 2020
Set type: human proteins that interact, or are predicted to interact, with a virus or viral protein
Resource: http://phipster.org/

Genes (20):
- BRCA1 (BRCA1 DNA repair associated)
- CD8A (CD8 subunit alpha)
- CUL4B (cullin 4B)
- EGFR (epidermal growth factor receptor)
- EP300 (EP300 lysine acetyltransferase)
- F2 (coagulation factor II, thrombin)
- GRB2 (growth factor receptor bound protein 2)
- SFN (stratifin)
- SRC (SRC proto-oncogene, non-receptor tyrosine kinase)
- STAT1 (signal transducer and activator of transcription 1)
- STAT3 (signal transducer and activator of transcription 3)
- TARS1 (threonyl-tRNA synthetase 1)
- TRIM28 (tripartite motif containing 28)
- XPO1 (exportin 1)
- YWHAB (tyrosine 3-monooxygenase/tryptophan 5-monooxygenase activation protein beta)
- YWHAE (tyrosine 3-monooxygenase/tryptophan 5-monooxygenase activation protein epsilon)
- YWHAG (tyrosine 3-monooxygenase/tryptophan 5-monooxygenase activation protein gamma)
- YWHAH (tyrosine 3-monooxygenase/tryptophan 5-monooxygenase activation protein eta)
- YWHAQ (tyrosine 3-monooxygenase/tryptophan 5-monooxygenase activation protein theta)
- YWHAZ (tyrosine 3-monooxygenase/tryptophan 5-monooxygenase activation protein zeta)
